# PTK7 (protein tyrosine kinase 7 (inactive))

Organism: Homo sapiens
Source: KEA3, prePPI library
Content: binding partners predicted by PrePPI

Interacting proteins (157):
PDGFRA, MAP3K4, MARK3, MAP3K21, FGFR4, TMEM17, CDK13, CDK11B, BMPR2, DMPK, PTPRF, AMHR2, PTK7, LRFN3, TGFBR1, BOC, PRKG2, PAK4, PKMYT1, PRKCI, MAP3K20, MAP2K3, FGFR2, BMP2K, NEK5,
CAMK2G, MAPKAPK5, MAP4K3, KALRN, CCNB1, DDR2, IKBKE, TXK, YWHAE, HMCN1, LYN, MAP3K7, POMK, ERN2, BLK, DYRK1B, NPR1, PRKD1, MARK4, PTK2, CDC42BPA, SRMS, EPHA4, EPHA5, PRKD2,
NEK6, CTNNB1, MARK2, LIMK2, CAMK1D, SHC1, ROS1, FGFR3, MXRA5, MYLK, CAMK2A, JAK2, IRAK1, ABL2, MATK, GUCY2D, BTK, ABL1, MAP3K11, NRBP1, ROCK1, PTK6, PLK1, BMX, EPHA2,
DVL2, FGFR1, MAPKAPK2, MAST2, FRK, EPHB2, PRKCD, PDGFRB, NUAK1, MAP3K10, CAMK2D, FYN, AKT1, PRKAR2A, DVL3, ISLR, TSHR, STK38L, SPEG, MAPKAPK3, PPFIA4, LRFN4, PPM1G, RIPK3, WNK3,
JAK3, EPHA7, YES1, CSK, OBSCN, ATP1B4, PRKCE, EPHB4, KDM6B, RYK, TEC, MAP3K9, ITK, TTBK1, CLK2, BTNL8, ALPK2, RIPK2, CEACAM21, EPHA3, NTRK1, BUB1, EPHA8, OXSR1, CDC42BPG,
STK32C, CDC42BPB, HSPG2, DAPK3, LCK, PKN3, RND3, FES, RET, DAPK1, DDR1, SRC, CSNK1G2, PTPRS, PRKD3, SIK1, CDK5R1, MASTL, GRK6, TRIO, CLNK, HCK, EPHA10, EGFR, FGR,
EPHB3, CASK, ROCK2, TBCK, EPHB1, CDK18, ROR1
